vibrissal bristle
Drosophila melanogaster, FlyBase phenotype annotations (phenotypic class, or the anatomical structure affected)

Bristle of anteroventral head, located under the eye and above the mouthparts (Eichler et al., 2024), on the gena (Stultz et al., 2006). There are approximately 15 of these on each side (Eichler et al., 2024).

Identifier: FBbt:00004130
Synonyms: Vib bristle; vibrissa
Parent terms: is a adult head bristle; part of gena

Genes whose perturbation gives this phenotype (18):
- aux (auxilin): aux<I670K> PMID:16682530
- Chi (Chip): Chi<45F> (somatic clone) PMID:20040493
- ct (cut): ct<L39> PMID:8375652; ct<L1> PMID:8375652; ct<K> PMID:1821846; 4 more
- dco (discs overgrown): dco<3> PMID:10556065; dco<S144701> PMID:10556065
- Dfd (Deformed): Dfd<16> (somatic clone) PMID:22824425
- dpp (decapentaplegic): dpp<s11> PMID:2120113; dpp<s22> PMID:2120113
- dwg (deformed wings): dwg<7> PMID:4624778
- ft (fat): ft<422> (somatic clone) PMID:16996265
- gbb (glass bottom boat): gbb<1> PMID:9636086; gbb<4> PMID:9636086
- lab (labial): lab<4> (somatic clone) PMID:22824425
- Lim1 (LIM homeobox 1): Lim1<R35.2> PMID:11076760; Lim1<R36.5> PMID:11076760; Lim1<R12.4> PMID:11076760
- Mer (Merlin): Mer<3> PMID:11404331; Mer<3> (ectopic) PMID:10683183
- N (Notch): N<spl-1> PMID:11430479
- opa (odd paired): opa<7> (somatic clone) PMID:17329368
- thb (thin bristle): thb<1>
- vb: vb<1>
- wi (witty eye): wi<1>
- wuho (wuho): wh<1>
